Organism: Homo sapiens
Source: Harmonizome dataset CTD Gene-Disease Associations (part 2 of 2)
Set type: disease
Association: gene-disease associations by manual literature curation
Measurement: association by literature curation

Genes, continued:
RHOC TRAF6 CEP55 CNN3 PPP1R10 PTPRD EIF4A2 HPSE NOX4 HEXB VAV2 ADCY9 PPID EPHA4 ABCB6 PTPN21 RAB5A ABHD3 REEP5 PMS2 GALNT3 IRX3 ELK3 GRB7 FGFBP1
FOXC1 PAPOLA DHCR7 PDK2 NPC2 PBK AXIN2 PTGER1 EIF4A1 PRAG1 SSH3 STARD3 WNT3 CD247 AICDA MAN1A1 GABPB2 MGAT3 NLRP12 MAP4K2 FILIP1 BCL7A MICALL2 CDH4 TMEM41B
TKT CHAC1 CFL1 PROC SLC1A3 SKA1 FAM111A RAP1GAP CSF2RA UROD VIPR1 EIF2S1 TDRD7 TUBB4B KCNB1 NDUFS8 E2F5 AGL FAM162A LY6D SLC4A4 ACOX2 ZFP36L2 UMPS CYP2S1
ACOX1 UGT1A9 GPAM PTGDS CFI DYNLL1 RACK1 AK1 SLC37A4 LIPC IBSP AARS1 SLC31A2 BAIAP2L1 JAK3 BAG2 SEC31A PMS1 SPINT2 PITX2 PRDM2 ZFAND5 TRPV1 CDC45 CHRNE
MAL2 RHOBTB3 SPATA18 PPP1R14C RGS13 MANSC1 TRIM26 KLHL29 UBASH3B RRP12 GRHL3 SOX3 PTPRH UACA EID3 MRPL30 CRYBG1 MCUB SLC2A4 GLO1 ANKRD1 BACH1 ESRRA CCN5 POLD1
TFAM SLC19A1 DIO1 HSD3B1 BGLAP TAC1 ANKDD1A SCN1A DLX5 SULT1E1 MAP3K12 APC PRPS1 TUBG1 TJP3 NDUFA3 WNK1 KDELR1 RIT1 REG3A DCAF4 CEP15 RECQL5 BAALC ABRAXAS1
ELOVL4 MAP1B LAMB3 APOC1 NCAPH NTRK1 PODXL HK2 GNAS BDKRB2 HOXA11 EPB41L3 ILF2 DONSON RDM1 RNF125 DBNDD2 EYA3 NKD2 UGGT2 RAB2A SLC26A11 MYEF2 SNTB1 CLPTM1
FAM3C MNT PKDCC ELF5 SRPX2 E2F6 FAM168A RAB11FIP1 DNMBP RNF144A TMEM106C MYH1 PRSS8 NR2F1 GRB2 ACSL5 ARL4D CD34 LGR4 POLQ FETUB ST14 UCK2 TINF2 ZBTB10
PRKCQ CDC42BPA FRMD4A PEA15 DNAJC12 C1S FAT1 CDCA2 GUCY1B1 BARD1 AOC1 NOLC1 NINJ1 GSTM5 IRAK1 PIK3CD IL7 SLK F12 AVPI1 DDAH2 TRAF5 HMGN2 TACC1 CTNNAL1
GNL3 GJA4 MBNL1 COX7B FRY PLG NGLY1 PRUNE2 ZFPM2 CAMTA1 COX11 BET1 NDUFA9 MFAP5 LILRB3 RUNDC3B ECI2 MIS18BP1 GPSM1 SKIC8 GRAMD2B MDC1 SQLE IGF2R ERCC4
NUF2 CD63 GATA2 ELOVL5 CES1 TTR LINC00312 TMEM267 HNRNPL ZMIZ2 HSD17B14 ASAP2 SLC27A6 TPK1 SETD1B HES4 RNF150 ASPHD1 TBC1D9 PTK2B CADPS2 PSMB1 VSNL1 DLL1 PFN1
ASCL1 LGALS2 TAF1D ARHGEF3 PIGR CLTC COX6B1 MYH11 MYO6 NUP58 ARPC2 NGEF CYP27B1 UBE2I RPS6KA3 PLAGL1 HHEX PTPRF NUCB2 CSK GSTT2 CD27 GTF2H4 ATP10D HCFC1R1
SLC6A11 ABCA12 GTF2A1 PXK PLS1 MDN1 CDC73 TIMM8A SHISA5 MIR146A CEP68 PIK3AP1 TIMM10 PPM1K CAMK2B PTGER2 MTTP BDKRB1 FMO5 TGFBR1 IFNA2 CPEB2 CALB2 EDNRA RARRES2
NUDT1 H1-10 MAP1LC3A MBD1 TLR1 SLC12A3 FGFR3 EBP PSAP CSNK2A1 TALDO1 CES2 INSIG2 FUBP1 RIGI MID1IP1 WWTR1 TYRP1 DUSP14 SON SPINK1 SQOR RPS10 PSPH LHX5
TOX2 FBXO25 SCD5 HSD17B7 HTATIP2 STAT6 SVIP FAXDC2 NFIX CDC42EP5 HOXA9 EPHA3 CEBPZ WDR3 CBX6 DNA2 CHAC2 NAP1L5 RAB8A FGF4 PNKP NR2C2 RIPOR2 MAPRE3 AKAP8
ZDHHC14 ORC6 PHTF1 COMMD3 BCAM YPEL3 HMGCR PAH PNP SLC25A20 APOM NOP56 CLCA1 MAP3K5 TNFSF4 GNG11 NUDT7 TRIM16 CDH3 SACS DPP4 ELOVL3 RRS1 SCARB1 MIR184
AIM2 HSD17B1 ACTC1 DENND2B DCPS ATRNL1 CCNDBP1 SLC6A14 FNDC5 SPIN4 PDE8A ELL3 TENM2 HSPBAP1 NEB CYP2U1 PDZD2 ELMO1 CDK5RAP2 KBTBD11 CDX2 CMTM7 DEPDC7 HACD1 TAF15
TNNC2 BLCAP STRIP2 SH3PXD2A NID2 CDH17 ACY1 CST6 CSF2RB DDX5 CRELD2 ATP2A1 OXCT1 RPS6KA2 H4C16 SDCBP CACNA1A AZGP1 UGP2 ARHGEF7 SLCO3A1 BLNK ELOVL2 GRIN1 ECE1
ALDH3A2 MAFG OSGIN1 CYP2F1 SRD5A1 LRRN4 MRPS17 ZCCHC14 ZCCHC18 TMEM139 PAMR1 SGCE PMEL WDR54 LRRC58 EGFLAM ZDHHC11 LENG8 IMMP1L AFF4 MAPK6 HCK ADAM9 SVIL NME4
IQGAP2 RBL1 MPC2 HCLS1 TRIM54 TTLL12 HLA-E JMY SH3YL1 POLK NUMB PRKX MASTL EXOC6 RNF34 MAD1L1 GFPT2 ECHDC3 BIRC6 NOD1 RNF213 GOLGA2 FPR1 RAB15 MIR200B
BBS9 CUL5 MEOX1 ARID4B TOX GYG1 EFNB3 SERPINA1 SC5D IKBKG CAMKK2 HNRNPA1 PRIM2 CAVIN3 FZD1 RAPGEF4 PLAAT3 IMPA2 TRAP1 PRKCH PLCB4 THRSP ADIPOR2 MAT2A CYB5R3
DLGAP4 EPHA7 TCEAL9 SKI TMED3 HNRNPC METRN MTFR1 STAMBPL1 GPR19 SLC13A5 GNA11 SYTL2 FOXO4 IL18R1 S100A3 MAGED1 NDUFA1 GYPA NUAK1 SEMA3A CAPN6 RNF144B PINK1 ENG
FCGR2A RPS3 GSDME SDS NF1 COL7A1 LEFTY2 TRNP1 PLA2G2C OSGEPL1 CAMTA2 FNIP2 MIR181C NOC2L RASL12 GALNT4 THSD4 ZBTB46 GLUD2 CLIP2 ANKIB1 SETDB2 TRMT5 CYP4V2 ITGB4
AGTR1 TGFB1I1 TNFRSF25 RAP1A CDO1 DUT NET1 EPS8 LRG1 EXO1 KDELR3 RDX PSMC3IP TNNC1 MYH6 CD80 NEFH NTRK2 UGT1A10 ANXA8 SPART RTN1 PSMD13 PPA2 HERC5
GNG2 WNT2B TAF9 AGPAT4 CCNO APLP1 NDUFB6 ASGR2 PCDH9 ERMP1 BACE2 TRIAP1 SRSF6 HDHD3 SLC25A19 CYB561 STXBP6 GCA PRRC2C LAT C1orf53 FAM162B MISO1 SPRR2E ZNF197
FABP1 RIPK1 LY96 SYNE1 CCN3 KRT14 TSHR GPT2 CRIP1 CCL8 SCARB2 ALOX12 UQCRC1 CDK7 SLCO4A1 RPL23 CYP4B1 CHST7 SUPV3L1 FCHO2 TMEM200A SPIB KLHDC8A TBC1D17 NEUROG1
SMAGP PABPC1L GPANK1 PAX5 PNMA1 FRMD3 ATP13A4 ATP23 PTPDC1 ADSS2 ALG2 FCHSD2 PLPBP LRRN3 CYP2C18 TCF21 PRPF8 SP100 STAG1 MUM1 SGCB LARP6 UBA7 H2BC12 MFAP2
SEC23A BTC ZCCHC2 RNF14 MAX FAABTP AMPH RERG SLC48A1 SEMA4D SMPD1 NPY1R PLA1A HSD17B6 CLCN3 RPS6KA5 TIMELESS TM4SF1 LAPTM5 TLR6 ACSL6 GM2A HAO2 RND3 ACTA1
ATP5F1A GATA6 ACTN1 STAT5B INHA HRK FBN2 ATF1 KCNJ2 MBL2 LIPA LIPG BCL10 CITED4 MUC4 ANP32B FJX1 MFHAS1 LIMK2 NIPSNAP1 GALT SP5 LGALS4 NOVA1 PLSCR4
COBL AGTRAP GASK1B BBS4 TBL1X PGLYRP1 TSPAN5 FGA SLC10A1 AGER ATRX APOBEC3C DSC3 ZNF165 DDX23 NUDT15 DRAP1 LMF1 ABCC10 CEACAM6 ITGAX COX5B SAMD9 ALPG CUZD1
F2RL2 UGT2B17 GRB14 SLC13A3 H19 ARHGAP28 KRT7 MRPL40 SCGB2A2 TSPAN31 ITPRID2 INCENP CHAF1B FAM117A SLIT1 SLC44A5 SHE KCNE4 PCDH7 AOPEP CMKLR2 OLAH TAGLN2 GTF2E2 BMPR2
AMOT WDSUB1 SPATA2L BNC1 THRA TNNT1 RNF128 WDR4 ERCC3 HNRNPD SALL1 MEN1 RHBDF2 IL32 RECQL BMAL2 CIT WSB2 MATK LMO4 IFNAR2 PDLIM4 SMOC1 ATP5MG ARID2
SH2B3 TRIM15 GLT8D2 SERPINB4 RGS3 SLC23A2 CTNNA1 GPAT3 PRDX5 GRPEL1 CELF2 MIRLET7C RETSAT CHORDC1 GDA METAP2 SPRR2G PTPN1 A2M GPX4 CBR1 HDC COX5A H2AZ1 PYGM
GNRHR F8 IFI35 ISYNA1 YBX1 CNBP CLYBL SLC29A3 TROAP NDUFA13 CSPG4 PDGFRL CSF3R DNAJB5 MMP15 LOXL1 MYO1D CNN1 TES ADAMTS4 PARP2 MUTYH STAU2 COX7A2 RPS11
PAK1 SSBP1 PTN MOCOS SMC3 SERF2 DOCK1 MIR10B TRDMT1 FGD6 GATA5 NLE1 ANKMY2 POU2AF1 MORC4 TTYH2 IRX2 CENPV SLC44A3 MFSD6 NUDT6 SEZ6 ANXA10 TEX9 TMPRSS3
MYL9 TNNT2 GAST CCR5 CALCA PRKACA MED1 NOCT SPON2 PIGA IRF9 GOT2 TPT1 ANXA4 PDK3 ATP5F1C CDC37 WIF1 PCP4 CELSR2 UQCRB DLG4 GRIK2 PAIP1 TCF7
ST8SIA4 STK38 NPTX1 JDP2 TRA2B PLXNB2 EHD4 SACK1D SCG2 TIMM23 FRMD6 SEMA3B SEPTIN11 LAMA1 NTHL1 RLIM PARVA RFC4 IHH ANXA6 MAFK SLC27A1 MX2 SSTR2 SELENOW
EIF2AK2 OAT RGS7 LRRC1 ALMS1 AFAP1L2 POLR3E C11orf96 SH2D3C KCNJ13 PTPN9 ASMTL MCOLN3 HMGN5 KATNAL1 UTP15 MIR146B CYB5R2 COL4A4 SEMA3F DPP6 CLDN10 SNCAIP ACSF2 ZNF367
SLF1 ADH6 FAM89A SAV1 ANKRD29 TRHDE LRRCC1 ZIC2 MEGF10 GCNT3 ALPI LHX2 FXR1 MSRA SPRED2 ARHGAP26 H3-3B TBK1 CIDEC ROR1 TRIM28 PCYT1A PAFAH1B1 FGF18 DNAJB6
SMTN KHK RNF4 ANKRD11 SEC24D SHISA2 FCGRT MEF2D TPBG NDUFS5 CREBRF SRPRA CYP4F2 FMO2 CHKA FGFR2 GYG2 MIR663A PLAC1 ELAPOR1 MIR302B TMEM86B C11orf52 LINC00261 NAT2
SULT2A1 SHBG KIFC1 PTGIS PPL RPS19 PA2G4 TUBA1A AVP CCK CDK2AP2 AMIGO2 TUBA8 ME3 CPM FXYD1 POLR1B LGR5 GFPT1 ZDHHC2 EHD1 SCG5 ENAH RBM14 NDUFS3
PTPRJ LTBP4 LACTB2 ELOVL1 ZC3HAV1 MIR150 HSD17B8 MIR214 MCTS1 TM2D1 TAF5 IGDCC4 HOXB2 CDK10 NOL6 REPS1 KRCC1 PPP1R18 HUWE1 TMEM117 ARMC8 TMEM40 DYNC1I1 KLHL14 CHCHD2
YWHAG CASD1 NEIL2 ISL1 IL20RB BFAR ONECUT2 CCDC28B ZNF395 P3H2 XPOT OGFOD1 GPAA1 FDXR RTN3 TRIM33 ZBTB2 CDK8 ST3GAL3 TMEM106A ATF6 CPT1B HAL SERPINC1 LNPEP
PIMREG BEX3 TUBA1C RPS24 MIR34A PMM1 CHN2 SULT2B1 IER5L ACSM3 DDX6 PUS1 NUP88 CD81 LPP SYNGR1 MPZ TNFRSF8 MCCC2 DCBLD2 CARD10 ELF1 LRBA PTPRN DEFB1
GPM6A CAVIN1 SRD5A2 PDXK FOXP1 NPR3 DLD EEF2K TMPRSS2 SERPINA3 CCR7 CPS1 ICAM3 MIR34C TAP2 SAP30 FBXO11 INPP4A PPP1R13L KLHL12 ZNF652 SLC25A33 FMR1 NADK2 IP6K2
CRHBP PPIC MAPKAPK5 MAPKAPK3 COPS5 PCDH19 RFLNB POLR3G PXMP2 S100A16 CERS6 CERS4 RREB1 RASGEF1B SEC22A PRRX1 NIFK CBFA2T3 SYTL5 WRN PGM2L1 CCDC82 SPAG9 RRP15 ERC1
TUFT1 RAB25 H2BC4 HECTD2 SH3BGRL2 SLBP PPP1R1A ACVR1C CILP IFT74 CXXC5 CCN4 KLRK1 NCALD TUFM RHBDL2 SVEP1 FIG4 AASS GAS2 GKAP1 IRAG1 PPM1E TSPAN7 TMEM42
GGTA1P TFF2 RAD18 ABCC11 MIR142 RADX NOX3 INO80B ZSWIM5 TSPAN11 DNASE1L1 HESX1 H4C12 MIR342 MIR335 ECD RAPGEFL1 NUDT14 SPRR2B KRT86 PSMB8 PRIM1 CLIC4 SIGMAR1 CLK1
INHBE CTCFL SKIDA1 NUCKS1 SERPINB8 SLC25A30 PPP1R14A CTNND1 EIF3C PIAS1 XPO1 ANK2 PRDM1 ASGR1 RPS15A NAB1 MCF2L RALGDS C1QC HP JAG1 SMPD3 MCAM CES3 MAP4K3
MPHOSPH9 RASA2 ACTN3 KYAT3 B4GALNT1 CEMIP RIMS3 CHRDL1 CREB3 CRELD1 MAP4K5 STRN DDX27 GNRH1 TCIM GLIS2 MDFIC BLZF1 DPAGT1 PNPT1 ELF4 PLEKHG3 SIN3A LTV1 KAT6A
STMN3 DIP2C PI4KB MYO5C PSMB9 PSMB4 CPEB4 DAG1 RAB27B ERCC6 PLAC8 LRP5 NUP153 S100A13 BRD2 CAV3 TRIM24 RAB8B RALA CASK DYRK2 LYPLA1 ZWILCH ATXN1 UGT1A7
PASK LHFPL6 AKAP1 HINT1 POLR2A ST3GAL6 ATG7 PRKAA1 PTP4A1 BCHE NR3C2 TUBB2A TDG HNRNPAB PDPN RANGAP1 COX6A1 RABGGTB EDN2 NEK6 CD82 SDHB TPR FGF8 UTRN
S100A1 PDLIM2 NDRG4 ARAF CYP39A1 MAP3K14 B3GAT1 OSTM1 KCMF1 BCOR RAB40B MYF5 PDCD11 SLC49A4 NDUFB7 ABCA7 LEFTY1 EFNA4 GLYAT HOMER3 SULT4A1 CSN2 RAB38 ASB9 SNHG32
SLC7A10 PCDH20 CPXM1 CHST11 CERK UPF1 RND2 LLGL2 PDCD6 LDLRAD4 GET1 RBM38 CAB39L SUSD3 AP1M2 NIBAN2 CXXC1 LIPH USP25 SOX7 AFDN TMEM38B SEMA3E L2HGDH RBM47
IKBIP PANK2 BTBD2 MAOB SCARF2 SYTL1 RUSF1 PTCHD4 CRYGS MKX RSPO2 C3orf52 PLPPR4 TRIM68 MIR23B TMEM263 GSTZ1 GAMT ITGA10 CHSY3 SFR1 LAYN DDX39A SLC39A14 MMP27
ADH1A SCYL2 FOXK1 FLAD1 OIP5 DHX9 NAP1L1 CGA AGPAT3 ARID5B PLXNA2 HLA-DRB1 TPMT TACC3 SARDH TRPV2 CHGA HMGCL SLC41A2 LAMA2 PROX1 FMO3 RHOA INS NDEL1
PGPEP1 COL27A1 LHX8 DYNLT3 SYNPO2 FGG EED CDH16 NRARP HEG1 APBA3 MRPS28 TMX4 RBKS DKK2 ZFX FAM110C RPGR GTPBP1 CACNB2 UBE2M H2BC14 VRK2 OSBPL2 CPNE3
PLIN3 ANKRD22 XPNPEP2 E2F4 NARF OAS3 LRP10 S1PR5 MIA MNAT1 ANKRD28 RBMS3 UBE2E2 IFNGR1 ATG3 SUGT1 ST6GALNAC5 DDC AEN RASL11B ANTXR2 TSLP GNA12 CMPK2 TIMM10B
PYGB DDX21 SLC15A2 PZP ALDH4A1 CDC7 CCR6 KCND2 TXN2 HSPA1L CYP27A1 GCK JPT1 SLC25A37 IGLL1 APOH CAVIN2 GGH PRAP1 PADI1 SGIP1 FLT3LG ZNF22 EDARADD CNR2
LRP1 HK1 DENND2A NDNF ASTN1 COL21A1 NSUN7 LRRC3B DDAH1 CENPE CA11 BMP8A SPICE1 RTN4 USP20 CCDC15 MGAT4C VPS13D BEX4 RIN1 MARK3 MRPL16 TMEFF1 EMX2 DLL3
MBOAT1 PITPNB SMYD2 LIG3 TULP3 TNFRSF10D TICAM1 ATP6V0D1 GREM2 DDX50 CLN3 MYRIP CCDC90B MTHFD2L GMPPA CHDH RAB21 ELK4 RPL39 NT5C2 MED14 SULT1A2 OSBPL8 PID1 BYSL
SEPTIN6 BLMH LRRC8C RAB3C TRIM38 HUS1 HBG1 ABAT SPTAN1 ALDOB ANP32E PRKD3 DAPK3 KCNK1 DMAC2L APRT SLC19A2 SLC22A9 KLKB1 CGREF1 PPP1CB EFNB1 RIF1 RNASEH2A GRINA
IL10RB DPYSL3 UBE2B HEPH BAAT NPR1 PTPRO PNPLA3 RCAN2 FGB TSHB NR1D2 MAT1A DGAT1 DBP CCR1 ANXA2P3 HDIP1 ALOX5 BRK1 KCNK7 CRTAP SYT4 TTC23 SLC35F2
TPD52L2 KRIT1 LRP6 RASGRP2 APLNR LRATD2 WDR72 TIGAR MYL12A ACAD11 C4BPB SLC25A29 MAP4K1 RHOJ HOXB6 MLF1 PAEP RPL36 ARHGEF12 DENND5A AP3D1 TTL OSBPL6 PRMT7 SPINK5
SPOCK1 CD5 RYR3 MIR145 REG3G SLC25A12 PDZK1IP1 CABYR SPAG4 ARHGAP10 ABCA8 LYPLAL1 RPL26 MSRB3 SMIM3 EBNA1BP2 LRPPRC ITGAL EVI2A NSD2 PPAT ADAM8 RPL3 GAB1 FBXO30
ABHD2 MMUT ERCC6L FXYD5 DPYSL4 IMPDH2 SLC5A6 MEOX2 VAT1 ORM1 IL2RA CNTNAP1 CASP5 ZNF521 SPATA17 TRIM9 CTSG ALDH3B2 EXTL2 RNFT2 PAOX PCYT1B SGSH KCTD6 CYP4F11
GPR20 KSR1 ISM1 WDR82 PLEKHG4 GMEB2 TMEM9B IFIT5 L1TD1 SCAMP4 FAM149B1 CYS1 MCF2 PAQR6 FAM117B SDK1 SECTM1 TAF1A BRIX1 HFE CLIC1 ALDH1A2 PNOC ABCC9 LPIN1
RIOK3 RPL31 TNS3 RPL27A SLC16A10 BMF MXRA7 DSE NODAL PREPL ATP6V1C2 PFAS HIC1 SLC43A3 SNRNP25 DYSF DDIAS KRT80 NEDD8 CNKSR3 GLRX2 TCEA2 CLIC3 RORB BAG5
FUT4 POPDC3 CENPW SPN CHD1L MFAP3L SHB SAXO6 VRK1 CCDC68 AIG1 GRHL1 INHBC TBC1D1 TSPAN2 MTF2 AQP4 RPS27 GYS2 IL16 HNRNPDL SEC61A1 LGMN SERPINA6 ALDH3B1
HNRNPU IFI44 HDAC5 AK3 FUT8 ASL EIF3A NR2F6 MAP2K5 BMP1 POLA2 DTL BAZ1A TBX3 FOLR2 ITGAE CPEB1 BEX1 CSNK1G1 DCX H1-3 AMMECR1 INSM1 HS6ST2 KDSR
P2RX5 PCBP4 APBB1 SCRN1 SCX EHF APPL2 PBXIP1 LARP1B CSTF2 PLAAT4 SLC25A24 AMPD2 AXIN1 EYA4 ECHDC2 STEAP3 GNG12 BABAM2 ADAMTS2 SLC25A11 ING3 HAPLN1 SSBP2 POLD2
STRN3 PHF14 RAG1 PPIB HNRNPK GNA13 AGRN AGO2 FADS3 TSC1 RPS3A SMC1A MDM4 MEF2A HBA1 HSPB6 DUSP8 PTH1R TMEM156 RTEL1 ZNF467 QRICH1 PVT1 ELAVL4 SLC9A9
ALKBH2 LAIR2 POF1B ARHGAP27 MIR204 LPAR2 SNRNP48 DGKI FBXW9 CA8 SPOCD1 SPINK4 A4GALT NVL SPAG16 SPRTN MYO18A RAB37 SPRR2F GRAMD4 MIR25 CHST9 FAM241A NLGN1 SAMD5
EPB41L4B ALPK3 NMRK1 TMEM74 LRCH1 IFT172 CPED1 GRIN2A NPC1 CTF1 POLG CORO1A GCHFR CH25H DLG1 CSNK1D THBS2 ART4 PHACTR2 WNT10A RFFL GNS NACA CHCHD3 ABCB9
PCDH18 CBX1 OS9 KLF3 REST NMT1 CUX2 GABRE LIMS1 CELSR1 CDCP1 TFCP2L1 HRG STX2 CXCL6 COXFA4 MID1 GYPC SLC30A5 RPLP2 IFT25 EFNA5 PARP9 TMEM14A ZSWIM6
FYB1 MTMR4 B4GALT6 UIMC1 POLD3 ST3GAL2 LAP3 PHTF2 BCO2 UGT2B4 SMPX CDK14 IFNGR2 HLA-B NFKBIE PFKM GRK5 CCNC CHPT1 PSMC3 MBNL2 CACNA1G GNMT GATM DBI
MVD FMO1 TCEAL2 LRP5L LDOC1 CCDC110 BACC1 SLC12A2 POU2F2 MIR122 TCOF1 WNT10B SLN GPC1 HNMT NRP2 ALDH5A1 GLTP SERINC3 EPRS1 TMCC1 ZHX2 CLPX TMEM181 TRIM25
ITPK1 TMEM45B GSTO2 DCAF11 SGMS1 EZH1 LPGAT1 SLC39A11 KIF22 PSCA EEF1E1 CCT3 DLAT RPLP0 SYCP3 SEMA6D NR1H2 SEPTIN9 MYO7A QPRT ATP9A TMEM98 ISOC1 ARF3 ANXA11
TIMM13 IDE SAA4 GINS1 THSD7B HEY1 ST6GALNAC2 RNASE2 CEACAM5 DCP2 CPVL OCIAD2 HOXD8 KLHL41 ZNRF3 THADA TM2D2 GPATCH2L TNFRSF10C POLM MIR206 LILRB1 PUF60 ARHGAP9 DGUOK
CASKIN1 CRISPLD1 TM2D3 CPNE2 DHDH COQ10A CNOT1 FGFBP3 THSD7A OTOF ACTG1 SCT ANKRD12 PYCARD CPT2 SPATA7 SUV39H1 PDSS1 ACTN2 ANAPC5 FLRT3 SOSTDC1 TNKS2 ARL3 ADSS1
DAPK2 CLIC5 GP1BB CMTM6 HSPB3 BAG4 REEP3 FAF1 ETV1 CPLX1 SLC43A1 KCNE3 PNKD CIITA TFB1M FABP6 GABRA5 SLC30A2 XCL1 AFAP1 GJB3 SEC23B METRNL HECA SCARA5
NDUFS2 PTPRA WASL RPS27A KAT6B TMEM43 ANO1 ELOVL7 RAD17 CD2AP RAMP2 IL2RB ILK PGRMC1 PLN APOA1 CHRNB2 NR1H4 MIR193A MIR132 CALCOCO2 TIGD2 ANKRD6 CLPS ABCD1
ERLIN2 GPD1L PPT2 IRAK4 ARPC1A TXLNA B3GAT3 MIR638 TMEM168 PCNX1 ZW10 ARL6 HM13 SALL4 CAMKMT PLA2R1 EPB41L4A KCNK6 FLVCR2 ZMYND10 FUT9 SLC7A6OS NUP62CL STN1 MED9
CCDC136 LRRC8B ZNF503 MYT1L ASPHD2 RAB11FIP4 COL23A1 RFXANK SCEL FBL ART3 SLC17A5 SLC38A3 LRP2 DAAM1 ENTPD5 DIAPH3 CASP8AP2 PRKACB CCL24 SERPIND1 NAV3 IPO4 MT1L RHBDF1
LCP1 LIMK1 CAST EPSTI1 PRDX4 MYL7 SNTG2 PEG3 GALR2 DIO3 CA4 DOCK4 AGTPBP1 FREM2 SGPP1 HOMER2 VTN PCOLCE2 FOXQ1 MYCBP CPNE4 PTPRS PTP4A3 GLA TIFA
CCNT2 FAH SOCS5 TRIOBP SUOX NGFR THRB EGLN1 IVL PSME1 C9 NR0B2 MPC1 ANAPC1 PKD2 PURA FARS2 FGF5 ETV6 DEDD TBC1D8 DOCK9 GRIA4 RNASET2 PSMD7
DLG5 PIK3R2 HLA-DMA CD302 GPRC5C GPRC5B SURF4 B3GNT2 EIF4G3 TSC22D2 GPR155 NECTIN2 CYB5R1 FLG SMARCA5 SATB2 TMSB4X AS3MT TDO2 SAA3P VCP CROT PDIA6 SIK1 CAMK4
SULT1B1 RIPPLY3 LRRC28 BCL2L15 ACOT13 DHFR2 RAB7A HAS1 RAB17 TNFRSF17 MIR203A COXFA4L3 CPN2 PLAC9 CYP4X1 SLC4A8 SHFL ZCCHC12 PHKB NHS TESK2 METTL21A KLHDC8B RNF5 BSN
WASF1 TSEN15 RIPOR1 RAI2 SEPTIN5 PLCXD3 TMEM59L TENT2 CCDC18 MTMR2 PCBP3 SLC35A1 STMN4 KIAA0040 RHBDD3 MIR100 VTCN1 GALNT12 XPO4 OSBPL11 H1-8 PWWP3B FYB2 DYNLT5 CA13
PITPNM2 CRACD CYP4F22 C3orf70 SLC22A7 UBE2QL1 MTCH2 YWHAB FUS UQCRH CD3G ITIH3 PSMC2 E2F2 PIK3CB ALPP GJC1 TMEM163 N4BP2L2 TMTC2 SH3BGRL DARS1 PTPRZ1 MXD3 ABCD2
CLN8 WNT5B BSPRY PRPS2 PBX2 TUSC3 GABPA RBM5 FLI1 EML4 RNF43 WNT3A CDK9 MPDZ PCCB AP1G1 FAIM RIPK4 USP3 TWNK

Set: Ovarian Neoplasms
Link: http://ctdbase.org/detail.go?type=disease&acc=MESH:D010051
